Organism: Homo sapiens
Source: CellMarker 2.0
Tissue: Pancreas
Condition: Pancreatic Ductal Adenocarcinoma

Marker genes (4):
- CD27 (CD27 molecule): experiment (PMID 33986743)
- CD38 (CD38 molecule): experiment (PMID 33986743)
- SLAMF7 (SLAM family member 7): experiment (PMID 33986743)
- TNFRSF17 (TNF receptor superfamily member 17): experiment (PMID 33986743)

Cell type: Plasma cell, Pancreas, Pancreatic Ductal Adenocarcinoma
Cell Ontology: CL:0000786
Papers: Identification, Validation, and Utilization of Immune Cells in Pancreatic Ductal Adenocarcinoma Based on Marker Genes. Frontiers in immunology 2021 (PMID 33986743)
